# regulation of actin nucleation (GO:0051125)

Organism: Caenorhabditis elegans
Source: WormEnrichr library Coexpression Predicted GO Biological Process 2018
Set type: genes predicted for the term from their co-expression with genes already linked to it

Genes (200):
ace-3, acr-14, acr-2, act-3, acy-1, aex-4, apl-1, aqp-4, ark-1, arl-3, asd-2, asns-1, asp-13, atf-4, avr-14, C04F12.8, C18B2.4, C36E6.2, cal-5, ccb-1, ccch-1, ccep-290, cdd-1, cdkl-1, ceh-37,
ceh-88, cky-1, cle-1, clip-1, cmd-1, crtc-1, csnk-1, daf-16, daf-6, dat-1, dbl-1, dct-14, deg-1, dlk-1, dma-1, dpy-31, dyc-1, dyf-19, dyf-6, eat-16, eff-1, egl-1, egl-13, egl-30, egl-9,
ehs-1, exc-6, exc-7, F09G2.1, F11E6.8, F35H10.10, feh-1, fkh-9, fos-1, frm-3, ftt-2, gar-3, gcy-23, gcy-33, gcy-34, gfrp-1, gid-2, glr-5, glr-8, goa-1, gpa-17, gsa-1, hlh-30, hlh-34, hlh-4,
ift-20, ift-74, ift-81, ifta-2, inpp-1, ins-1, ins-6, inx-19, ipp-5, jbts-14, jkk-1, kin-2, kin-20, kin-29, klf-3, klp-11, kqt-3, lagr-1, lev-1, lgc-43, lgc-55, lin-1, lin-11, lin-3, lin-45,
lip-1, mab-9, max-2, mca-2, mcp-1, mdl-1, mec-2, mec-6, mig-17, mks-1, mks-2, mks-6, mlk-1, mpk-1, mvk-1, ndx-9, nhr-153, nhr-3, nhr-31, nhx-5, nipi-4, npr-23, pac-1, pct-1, pkc-1,
pkc-2, ptb-1, ptp-8, pxf-1, R12E2.11, rab-7, ras-1, rcan-1, rfip-1, rgs-1, rhgf-2, ric-19, ric-3, rps-21, sad-1, saeg-1, scpl-1, sel-7, sem-4, snf-11, snt-1, snt-4, soc-2, sol-1, sos-1,
sox-3, sox-4, sqst-2, sup-10, svh-2, svh-5, swt-5, sym-2, tag-180, tag-343, tba-6, timp-1, tmd-2, tnc-2, tni-1, tnt-3, tsp-15, twf-2, twk-11, twk-13, twk-18, twk-28, twk-31, twk-43, uig-1,
unc-122, unc-14, unc-15, unc-3, unc-4, unc-41, unc-43, unc-47, unc-57, unc-76, unc-87, unc-93, unc-94, unc-96, unc-98, vab-9, vha-10, vha-2, vhp-1, W03G11.3, xbx-1, Y42A5A.1, Y53G8B.1, Y59C2A.1, ZK757.2
